# NCAPD2

Organism: Homo sapiens
Source: miEAA, NPInter precursor

microRNAs (7):
hsa-mir-216b hsa-mir-1303 hsa-mir-222 hsa-mir-98 hsa-mir-196a-2 hsa-mir-107 hsa-mir-6838
